# Nucleotide Metabolism(Mus musculus)

Organism: Mus musculus (genes given as human orthologs)
Source: Harmonizome dataset WikiPathways Pathways 2014
Set type: pathway

Genes (19):
- ADSL (adenylosuccinate lyase)
- ADSS2 (adenylosuccinate synthase 2)
- DHFR (dihydrofolate reductase)
- HPRT1 (hypoxanthine phosphoribosyltransferase 1)
- IMPDH1 (inosine monophosphate dehydrogenase 1)
- MTHFD2 (methylenetetrahydrofolate dehydrogenase (NADP+ dependent) 2, methenyltetrahydrofolate cyclohydrolase)
- NME2 (NME/NM23 nucleoside diphosphate kinase 2)
- OAZ1 (ornithine decarboxylase antizyme 1)
- POLA1 (DNA polymerase alpha 1, catalytic subunit)
- POLB (DNA polymerase beta)
- POLD1 (DNA polymerase delta 1, catalytic subunit)
- POLG (DNA polymerase gamma, catalytic subunit)
- PRPS1 (phosphoribosyl pyrophosphate synthetase 1)
- PRPS2 (phosphoribosyl pyrophosphate synthetase 2)
- RRM1 (ribonucleotide reductase catalytic subunit M1)
- RRM2 (ribonucleotide reductase regulatory subunit M2)
- RRM2B (ribonucleotide reductase regulatory TP53 inducible subunit M2B)
- SAT1 (spermidine/spermine N1-acetyltransferase 1)
- SRM (spermidine synthase)

Link: http://www.wikipathways.org/instance/WP87_r71749
